# SPTB

Organism: Homo sapiens
Source: Harmonizome dataset MSigDB Cancer Gene Co-expression Modules
Set type: co-expressed gene
Association: gene-gene associations by co-expression of genes across collections of microarray samples
Measurement: gene expression by microarray or RNA-seq

spectrin, beta, erythrocytic. This locus encodes a member of the spectrin gene family. Spectrin proteins, along with ankyrin, play a role in cell membrane organization and stability. The protein encoded by this locus functions in stability of erythrocyte membranes, and mutations in this gene have been associated with spherocytosis type 2, hereditary elliptocytosis, and neonatal hemolytic anemia. Alternatively spliced transcript variants have been described. [provided by RefSeq, Nov 2009] (NCBI Entrez Gene Database, 6710)

Genes (74):
- ACSL6 (acyl-CoA synthetase long chain family member 6)
- AHSP (alpha hemoglobin stabilizing protein)
- ALAD (aminolevulinate dehydratase)
- ALAS2 (5'-aminolevulinate synthase 2)
- ANK1 (ankyrin 1)
- BLVRB (biliverdin reductase B)
- BNIP3L (BCL2 interacting protein 3 like)
- BSG (basigin (Ok blood group))
- CA1 (carbonic anhydrase 1)
- CA2 (carbonic anhydrase 2)
- CDC27 (cell division cycle 27)
- CLIC2 (CLIC family member 2)
- CROCCP2 (CROCC pseudogene 2)
- CTSE (cathepsin E)
- DCAF11 (DDB1 and CUL4 associated factor 11)
- EIF1AY (eukaryotic translation initiation factor 1A Y-linked)
- EIF2AK1 (eukaryotic translation initiation factor 2 alpha kinase 1)
- EPB42 (erythrocyte membrane protein band 4.2)
- ERMAP (erythroblast membrane associated protein (Scianna blood group))
- FBXO7 (F-box protein 7)
- FECH (ferrochelatase)
- FOXO3 (forkhead box O3)
- GATA1 (GATA binding protein 1)
- GCLM (glutamate-cysteine ligase modifier subunit)
- GLRX5 (glutaredoxin 5)
- GYPA (glycophorin A (MNS blood group))
- GYPB (glycophorin B (MNS blood group))
- GYPC (glycophorin C (Gerbich blood group))
- GYPE (glycophorin E (MNS blood group))
- H1-0 (H1.0 linker histone)
- H4C3 (H4 clustered histone 3)
- HBD (hemoglobin subunit delta)
- HBQ1 (hemoglobin subunit theta 1)
- HEBP1 (heme binding protein 1)
- HMBS (hydroxymethylbilane synthase)
- ICAM4 (intercellular adhesion molecule 4 (Landsteiner-Wiener blood group))
- KAT2B (lysine acetyltransferase 2B)
- KEL (Kell metallo-endopeptidase (Kell blood group))
- KLF1 (KLF transcription factor 1)
- MAP2K3 (mitogen-activated protein kinase kinase 3)
- MARCHF8 (membrane associated ring-CH-type finger 8)
- MINPP1 (multiple inositol-polyphosphate phosphatase 1)
- MPP1 (MAGUK p55 scaffold protein 1)
- NARF (nuclear prelamin A recognition factor)
- NFE2 (nuclear factor, erythroid 2)
- NUDT4 (nudix hydrolase 4)
- OSBP2 (oxysterol binding protein 2)
- PPOX (protoporphyrinogen oxidase)
- PRDX2 (peroxiredoxin 2)
- RAD23A (RAD23 nucleotide excision repair protein A)
- RANBP10 (RAN binding protein 10)
- RHAG (Rh associated glycoprotein)
- RHCE (Rh blood group CcEe antigens)
- RHD (Rh blood group D antigen)
- RNF123 (ring finger protein 123)
- SELENBP1 (selenium binding protein 1)
- SLC12A3 (solute carrier family 12 member 3)
- SLC22A4 (solute carrier family 22 member 4)
- SLC4A1 (solute carrier family 4 member 1 (Diego blood group))
- SLC6A8 (solute carrier family 6 member 8)
- SNCA (synuclein alpha)
- SPTA1 (spectrin alpha, erythrocytic 1)
- SPTB (spectrin beta, erythrocytic)
- TAL1 (TAL bHLH transcription factor 1, erythroid differentiation factor)
- TFDP1 (transcription factor Dp-1)
- TMCC2 (transmembrane and coiled-coil domain family 2)
- TRAK2 (trafficking kinesin protein 2)
- TRIM10 (tripartite motif containing 10)
- TSPAN5 (tetraspanin 5)
- TSPO2 (translocator protein 2)
- UBAC1 (UBA domain containing 1)
- UROD (uroporphyrinogen decarboxylase)
- XK (X-linked Kx blood group antigen, Kell and VPS13A binding protein)
- XPO7 (exportin 7)

Link: http://www.broadinstitute.org/gsea/msigdb/cards/GNF2_SPTB
